Organism: Homo sapiens
Source: GenCC gene-disease validity submissions

Genes (1):
- KARS1 (lysyl-tRNA synthetase 1): supportive (autosomal recessive, Orphanet) PMID:28887846 PMID:30737337

Disease: adult-onset progressive leukoencephalopathy-early-onset deafness
Identifier: MONDO:0958094
